negative regulation of interleukin-10 production
Sus scrofa, Gene Ontology annotations

Any process that stops, prevents, or reduces the frequency, rate, or extent of interleukin-10 production.

Identifier: GO:0032693
Synonyms: down regulation of interleukin-10 production; down-regulation of interleukin-10 production; downregulation of interleukin-10 production; negative regulation of IL-10 production
Parent terms: is a negative regulation of cytokine production; is a regulation of interleukin-10 production
Regulates: negatively regulates interleukin-10 production
Aspect: biological process
Evidence codes: IEA electronic annotation

Genes annotated directly: involved in, IEA (10):
- AGER (advanced glycosylation end-product specific receptor)
- CD274 (CD274 molecule)
- DLL1 (delta like canonical Notch ligand 1)
- FOXP3 (forkhead box P3)
- IL12B (interleukin 12B)
- IL23A (interleukin 23 subunit alpha)
- IL23R (interleukin 23 receptor)
- THBS1 (thrombospondin 1)
- TRIB2 (tribbles pseudokinase 2)
- TYROBP (transmembrane immune signaling adaptor TYROBP)
